Organism: Mus musculus
Source: MSigDB 2026.2.Mm, GO biological process

Members (13):
- Ifng (interferon gamma)
- Msh2 (mutS homolog 2)
- Ptprc (protein tyrosine phosphatase receptor type C)
- Gm42742
- Il2 (interleukin 2)
- Pms2 (PMS1 homolog2, mismatch repair system component)
- Atad5 (ATPase family, AAA domain containing 5)
- Il4 (interleukin 4)
- Tbx21 (T-box 21)
- Mlh1 (mutL homolog 1)
- Paxip1 (PAX interacting (with transcription-activation domain) protein 1)
- Cd40 (CD40 antigen)
- Cd28 (CD28 antigen)

Set: GOBP_POSITIVE_REGULATION_OF_ISOTYPE_SWITCHING_TO_IGG_ISOTYPES
positive regulation of isotype switching to IgG isotypes
Exact source: GO:0048304
